Transcription factor: SPT15 (TATA-binding protein)
Species: Saccharomyces cerevisiae
Database: TFLink, small- and large-scale evidence

Targets (3163):
AAC1, AAC3, AAD16, AAD3, AAH1, AAR2, AAT1, AAT2, ABD1, ABF1, ABF2, ABM1, ABP1, ABP140, ACA1, ACB1, ACC1, ACE2, ACF4, ACK1, ACM1, ACO1, ACO2, ACP1, ACS2,
ACT1, ADA2, ADD37, ADE1, ADE12, ADE13, ADE16, ADE2, ADE3, ADE4, ADE5, ADE8, ADF1, ADH1, ADH2, ADH3, ADH6, ADI1, ADK1, ADO1, ADP1, ADY4, AEP1, AEP2, AEP3,
AFR1, AFT1, AGA1, AGA2, AGE1, AGP1, AHA1, AHC2, AHP1, AHT1, AIF1, AIM10, AIM18, AIM20, AIM23, AIM25, AIM29, AIM36, AIM4, AIM44, AIM46, AIM6, AIM7, AIM9, AIR1,
AKL1, ALA1, ALB1, ALD5, ALD6, ALE1, ALF1, ALG1, ALG14, ALG2, ALG3, ALG5, ALG7, ALG8, ALK1, ALK2, ALP1, ALR2, ALT2, ALY2, AMD1, AMD2, AME1, AMN1, AMS1,
ANB1, ANY1, APA1, APC1, APC11, APD1, APE1, APE4, API2, APJ1, APL1, APL2, APL5, APM2, APM4, APQ12, APS1, APS3, APT1, APT2, AQR1, AQY1, ARA2, ARB1, ARD1,
ARE2, ARF1, ARF2, ARG1, ARG3, ARG4, ARG7, ARG80, ARG82, ARK1, ARL1, ARL3, ARN1, ARN2, ARO1, ARO10, ARO2, ARO3, ARO4, ARO7, ARO8, ARO9, ARP10, ARP2, ARP3,
ARP5, ARP7, ARP8, ARR1, ARR3, ART10, ART5, ARV1, ARX1, ASC1, ASE1, ASF2, ASG1, ASH1, ASI1, ASK1, ASK10, ASM4, ASN1, ASN2, AST1, AST2, ATC1, ATF2, ATG1,
ATG11, ATG12, ATG13, ATG15, ATG18, ATG19, ATG2, ATG21, ATG22, ATG23, ATG27, ATG29, ATG3, ATG31, ATG33, ATG36, ATG38, ATG39, ATG41, ATG7, ATG8, ATH1, ATM1, ATP1, ATP10,
ATP11, ATP12, ATP14, ATP15, ATP16, ATP19, ATP2, ATP23, ATP25, ATP3, ATP4, ATP5, ATP7, ATR1, ATS1, ATX1, ATX2, AUR1, AVL9, AVO1, AVO2, AVT1, AVT3, AVT4, AVT5,
AXL1, AXL2, AZR1, BAP2, BAP3, BAR1, BAT1, BAT2, BBP1, BCD1, BCH1, BCH2, BCP1, BDF1, BDF2, BDH1, BDH2, BDP1, BEM2, BEM3, BEM4, BET2, BET3, BET5, BFR1,
BFR2, BGL2, BIM1, BIO2, BIR1, BIT2, BLI1, BMH1, BMH2, BMS1, BMT2, BMT5, BMT6, BNA1, BNA2, BNA4, BNA5, BNA7, BNI1, BNI5, BNS1, BOI1, BOI2, BOP3, BOR1,
BOS1, BPH1, BRE1, BRE4, BRE5, BRF1, BRL1, BRP1, BRX1, BSC5, BSD2, BSP1, BST1, BTN2, BTS1, BTT1, BUD14, BUD16, BUD19, BUD2, BUD20, BUD21, BUD22, BUD26, BUD27,
BUD3, BUD31, BUD4, BUD7, BUD8, BUD9, BUG1, BUR2, BUR6, BYE1, CAB2, CAB3, CAC2, CAD1, CAF120, CAF16, CAF20, CAF40, CAJ1, CAM1, CAN1, CAP1, CAR1, CAR2, CAX4,
CBF1, CBF2, CBF5, CBK1, CBP3, CBP6, CBT1, CCA1, CCC2, CCE1, CCH1, CCL1, CCS1, CCT2, CCT4, CCT5, CCT6, CCT8, CCW12, CCW14, CCW22, CDC1, CDC10, CDC11, CDC12,
CDC123, CDC13, CDC14, CDC19, CDC20, CDC21, CDC26, CDC28, CDC3, CDC31, CDC33, CDC34, CDC36, CDC37, CDC39, CDC4, CDC40, CDC42, CDC45, CDC48, CDC5, CDC55, CDC6, CDC60, CDC7,
CDC73, CDC8, CDS1, CEF1, CEG1, CEP3, CEX1, CFT1, CFT2, CGI121, CGR1, CHA1, CHA4, CHC1, CHD1, CHL4, CHO2, CHS1, CHS2, CHS3, CHS5, CHS7, CHZ1, CIC1, CIN1,
CIN2, CIN8, CIR1, CIR2, CIS1, CIS3, CIT1, CIT2, CKA2, CKB1, CKS1, CLA4, CLB1, CLB2, CLB4, CLB5, CLD1, CLF1, CLN1, CLN2, CLN3, CLU1, CMC1, CMC2, CMC4,
CMD1, CMK1, CMP2, CMR1, CMR3, CMS1, CNA1, CNB1, CNE1, CNS1, COA1, COA2, COA6, COF1, COG1, COG2, COG3, COG5, COG8, COQ1, COQ10, COQ2, COQ4, COQ5, COQ6,
COQ8, COR1, COS10, COS4, COS6, COS9, COT1, COX10, COX11, COX12, COX13, COX16, COX17, COX20, COX26, COX4, COX5A, COX5B, COX6, COX8, COY1, CPA1, CPD1, CPR1, CPR2,
CPR6, CPS1, CPT1, CQD2, CRC1, CRG1, CRH1, CRM1, CRP1, CRR1, CRZ1, CSE2, CSG2, CSI2, CSL4, CSM1, CSM2, CSN9, CSR1, CSS3, CST26, CST6, CTF18, CTF19, CTF8,
CTH1, CTI6, CTK2, CTL1, CTO1, CTP1, CTR1, CTR2, CTR9, CTS1, CTS2, CTT1, CUB1, CUE3, CUE5, CUL3, CUP2, CUP9, CUR1, CUS1, CUS2, CUZ1, CWC15, CWC2, CWC25,
CWC27, CWH41, CWH43, CWP1, CWP2, CYB2, CYB5, CYC1, CYC8, CYK3, CYM1, CYR1, CYS3, CYS4, CYT1, DAD2, DAL1, DAL2, DAL3, DAL4, DAL81, DAL82, DAP1, DAS1, DAS2,
DAT1, DBF2, DBF20, DBP1, DBP10, DBP2, DBP3, DBP5, DBP7, DCC1, DCD1, DCI1, DCP1, DCP2, DCR2, DCV1, DCW1, DDI1, DDP1, DED1, DED81, DEF1, DEG1, DEP1, DET1,
DFG10, DFG16, DFG5, DFM1, DFR1, DGA1, DGK1, DGR1, DGR2, DHH1, DHR2, DIA2, DIA3, DIA4, DIB1, DIC1, DID4, DIE2, DIF1, DIG1, DIG2, DIM1, DIP2, DIP5, DIS3,
DJP1, DLD1, DLD2, DLD3, DLT1, DML1, DNF3, DNM1, DOA1, DOM34, DOS2, DPB3, DPB4, DPH1, DPH2, DPH6, DPL1, DPM1, DPS1, DRE2, DRN1, DRS1, DSC3, DSE1, DSE2,
DSE4, DSF2, DSL1, DSN1, DSS4, DTD1, DUF1, DUN1, DUO1, DUR1, DUS3, DXO1, DYN2, DYS1, EAF5, EAF7, EAP1, EAR1, EAT1, EBP2, EBS1, ECI1, ECL1, ECM1, ECM10,
ECM11, ECM12, ECM13, ECM15, ECM16, ECM18, ECM19, ECM2, ECM21, ECM22, ECM23, ECM27, ECM3, ECM30, ECM32, ECM33, ECM38, ECM4, ECM9, ECT1, EDC2, EDS1, EFB1, EFG1, EFM1,
EFM2, EFM5, EFM6, EFR3, EFT1, EGD1, EGD2, EGH1, EGT2, EHD3, EKI1, ELA1, ELF1, ELO1, ELO2, ELO3, ELP2, ELP3, ELP6, EMC1, EMC10, EMC2, EMC4, EMC5, EMC6,
EMG1, EMI2, EMP24, EMW1, END3, ENO1, ENO2, ENP1, ENT2, ENT5, ENV9, EPL1, EPS1, EPT1, ERB1, ERD1, ERD2, ERF2, ERG1, ERG11, ERG13, ERG2, ERG20, ERG24, ERG25,
ERG26, ERG27, ERG28, ERG29, ERG3, ERG4, ERG5, ERG6, ERG9, ERO1, ERP1, ERP2, ERP3, ERT1, ERV1, ERV14, ERV15, ERV25, ERV29, ERV41, ERV46, ESF1, ESL2, ESP1, EST3,
ETP1, ETT1, EUC1, EXG1, EXG2, EXO1, EXO5, EXO84, FAA1, FAA3, FAA4, FAL1, FAP1, FAP7, FAR10, FAR3, FAS1, FAS2, FBA1, FBP1, FCF1, FCF2, FCY1, FCY2, FDO1,
FEN2, FES1, FET3, FET4, FET5, FEX1, FEX2, FHL1, FIG2, FIG4, FIN1, FIR1, FKH1, FKS1, FKS3, FLC1, FLO10, FLO8, FLR1, FLX1, FMC1, FMO1, FMP10, FMP25, FMP27,
FMP32, FMP33, FMP42, FMP48, FMP52, FMT1, FOB1, FOL1, FOL2, FOX2, FPK1, FPR3, FPR4, FPS1, FRA1, FRD1, FRE1, FRE4, FRE6, FRE7, FRE8, FRM2, FRQ1, FRS1, FRS2,
FRT1, FRT2, FSF1, FSH1, FSH2, FTR1, FUI1, FUM1, FUN12, FUN30, FUR1, FYV10, FYV12, FYV4, FYV5, FYV6, FYV7, FYV8, GAB1, GAL11, GAL3, GAL7, GAP1, GAS1, GAS2,
GAS5, GAT1, GAT2, GBP2, GCD1, GCD10, GCD11, GCD14, GCD6, GCG1, GCN1, GCN20, GCN3, GCN4, GCR1, GCR2, GCS1, GCY1, GDA1, GDE1, GDH1, GDH3, GDI1, GDS1, GDT1,
GEA2, GEP3, GEP7, GET1, GET3, GET4, GFA1, GFD1, GFD2, GGA2, GIC1, GIC2, GID8, GIM3, GIM5, GIN4, GIP3, GIR2, GIS2, GIS3, GIS4, GLC7, GLC8, GLD1, GLE1,
GLG1, GLG2, GLK1, GLN1, GLN4, GLO4, GLT1, GLY1, GMC1, GMH1, GND1, GND2, GNP1, GON7, GOT1, GPA2, GPC1, GPD1, GPD2, GPG1, GPH1, GPI1, GPI14, GPI16, GPI17,
GPI18, GPM1, GPN2, GPN3, GPP1, GPP2, GPX2, GRH1, GRS1, GRS2, GRX3, GRX5, GRX7, GRX8, GSF2, GSH1, GSH2, GSP1, GTB1, GTF1, GTO1, GTR1, GTR2, GTS1, GTT2,
GTT3, GUA1, GUD1, GUK1, GUP1, GUP2, GVP36, GYP5, GYP8, HAA1, HAC1, HAL1, HAL5, HAL9, HAP1, HAP4, HAP5, HAS1, HAT2, HBS1, HCA4, HCH1, HCM1, HCS1, HDA1,
HDA2, HEH2, HEK2, HEL1, HEL2, HEM1, HEM13, HEM14, HEM15, HEM25, HEM3, HEM4, HER2, HFI1, HHF1, HHO1, HHT1, HHY1, HIF1, HIS1, HIS2, HIS5, HIS7, HIT1, HKR1,
HLJ1, HLR1, HMG1, HMI1, HMO1, HMRA1, HMRA2, HMS1, HMS2, HMT1, HMX1, HNM1, HNT1, HNT3, HOC1, HOG1, HOL1, HOM2, HOM3, HOM6, HOR7, HOS3, HOS4, HOT1, HOT13,
HPA2, HPA3, HPC2, HPM1, HPR1, HPT1, HRD1, HRI1, HRK1, HRP1, HRQ1, HRR25, HRT1, HRT3, HSC82, HSE1, HSF1, HSH49, HSK3, HSL1, HSL7, HSP10, HSP104, HSP150, HSP26,
HSP30, HSP31, HSP42, HSP60, HSP78, HSP82, HST1, HST2, HST4, HSV2, HTA1, HTA2, HTB1, HTB2, HTL1, HTS1, HTZ1, HUL4, HXK1, HXK2, HXT1, HXT2, HXT3, HXT4, HXT5,
HXT6, HXT7, HYM1, HYP2, HYR1, IBA57, ICE2, ICP55, ICS2, ICS3, ICT1, ICY1, IDH1, IDH2, IDI1, IDP3, IES3, IES5, IES6, IFH1, ILS1, ILV1, ILV2, ILV3, ILV5,
IMA1, IMD2, IMD3, IMD4, IMH1, IML1, IML2, IMO32, INH1, INM2, INN1, INO1, INO80, INP1, INP2, INP51, INP52, INP53, IPI3, IPP1, IPT1, IQG1, IRC13, IRC14, IRC15,
IRC16, IRC19, IRC20, IRC22, IRC23, IRC24, IRC5, IRC7, IRR1, ISA1, ISC10, ISD11, ISF1, ISM1, ISN1, IST2, IST3, ISU1, ISW1, ISW2, ISY1, ITR1, ITR2, IWR1, IXR1,
IZH1, IZH2, IZH3, IZH4, JHD1, JHD2, JID1, JIP4, JIP5, JJJ2, JJJ3, JLP2, JNM1, JSN1, KAE1, KAP104, KAP120, KAP95, KAR1, KAR2, KAR3, KAR4, KCC4, KCH1, KCS1,
KEL1, KEL2, KEL3, KES1, KEX1, KEX2, KGD1, KIN1, KIP1, KIP3, KNH1, KNS1, KRE1, KRE2, KRE33, KRE5, KRE6, KRE9, KRR1, KRS1, KSP1, KSS1, KTI11, KTI12, KTR2,
KTR4, KTR5, KTR6, KTR7, KXD1, LAC1, LAG1, LAG2, LAS17, LCB1, LCB2, LCB3, LCB4, LCB5, LCD1, LCL1, LCL2, LCP5, LDB16, LDB18, LDB19, LDB7, LDS2, LEA1, LEM3,
LEU1, LEU2, LEU4, LEU5, LEU9, LHP1, LHS1, LIN1, LIP1, LNP1, LOC1, LOT5, LOT6, LPP1, LRG1, LRO1, LSB1, LSB6, LSC1, LSM1, LSM2, LSM4, LSM5, LSM7, LSO2,
LSP1, LST7, LST8, LTO1, LTP1, LUC7, LYP1, LYS1, LYS12, LYS14, LYS2, LYS20, LYS21, LYS4, LYS5, LYS9, MAD1, MAE1, MAF1, MAG1, MAG2, MAK16, MAK21, MAK3, MAK31,
MAK32, MAK5, MAL13, MAM3, MAM33, MAP1, MAP2, MBB1, MBF1, MBP1, MBR1, MCD1, MCD4, MCH2, MCH4, MCH5, MCM1, MCM2, MCM22, MCM3, MCM4, MCM5, MCM7, MCT1, MCX1,
MCY1, MDE1, MDG1, MDH1, MDJ2, MDL2, MDM1, MDM12, MDM20, MDM30, MDM31, MDM32, MDM34, MDM35, MDM36, MDM38, MDV1, MDY2, MEC1, MED1, MED2, MED6, MED8, MEP1, MEP2,
MEP3, MER1, MES1, MET1, MET10, MET16, MET17, MET18, MET2, MET28, MET32, MET4, MET5, MET6, MET8, MEX67, MF(ALPHA)1, MF(ALPHA)2, MFA1, MFA2, MFB1, MFM1, MFT1, MGA2, MGM101,
MGR1, MHF1, MHO1, MHR1, MIA40, MIC10, MIC19, MIC60, MID2, MIG1, MIG2, MIH1, MIL1, MIM1, MIM2, MIP1, MIP6, MIR1, MIS1, MIT1, MIX14, MIX17, MKC7, MKK2, MKS1,
MLH2, MLH3, MLP1, MLP2, MLS1, MMF1, MMS2, MMS21, MMS4, MMT1, MNE1, MNL1, MNL2, MNN1, MNN10, MNN11, MNN2, MNN5, MNP1, MNR2, MNT3, MOB1, MOB2, MON1, MON2,
MOT1, MOT2, MOT3, MPA43, MPC2, MPC3, MPD1, MPE1, MPH2, MPO1, MPS1, MPS2, MPT5, MRC1, MRD1, MRE11, MRF1, MRH1, MRH4, MRI1, MRM2, MRN1, MRP1, MRP10, MRP13,
MRP17, MRP2, MRP21, MRP4, MRP51, MRP8, MRPL10, MRPL11, MRPL15, MRPL16, MRPL19, MRPL20, MRPL23, MRPL25, MRPL3, MRPL31, MRPL32, MRPL39, MRPL44, MRPL49, MRPL51, MRPL9, MRPS16, MRPS35, MRPS5,
MRPS8, MRPS9, MRS1, MRS2, MRS3, MRT4, MRX1, MRX12, MRX4, MRX6, MRX7, MSA1, MSB1, MSB4, MSC1, MSC3, MSC6, MSC7, MSD1, MSG5, MSH1, MSH2, MSH3, MSH4, MSN1,
MSN2, MSN4, MSP1, MSS1, MSS11, MSS116, MSS18, MSS4, MTC1, MTC3, MTC6, MTC7, MTD1, MTF1, MTG2, MTM1, MTO1, MTQ1, MTR2, MTW1, MUD1, MUD2, MUK1, MUP1, MVD1,
MVP1, MXR1, MXR2, MYO1, MYO2, MYO3, MYO4, MYO5, NAB2, NAB3, NAM2, NAM7, NAM9, NAN1, NAS2, NAT1, NAT2, NAT3, NBL1, NBP1, NBP2, NCA2, NCB2, NCE102, NCE103,
NCS2, NDC1, NDD1, NDE1, NDI1, NEM1, NET1, NEW1, NFI1, NFU1, NGG1, NGR1, NHA1, NHP2, NHP6A, NHP6B, NHX1, NIC96, NIF3, NIP1, NIP7, NIS1, NKP1, NKP2, NMA1,
NMA111, NMD3, NMD4, NMD5, NNF1, NNF2, NNK1, NNR1, NNT1, NOC2, NOC3, NOC4, NOG1, NOG2, NOP1, NOP10, NOP12, NOP13, NOP14, NOP15, NOP16, NOP19, NOP2, NOP53, NOP56,
NOP58, NOP7, NOP8, NOT3, NOT5, NPL3, NPL4, NPL6, NPR2, NPR3, NPT1, NPY1, NQM1, NRD1, NRG1, NRG2, NRK1, NRP1, NSA1, NSA2, NSE3, NSE5, NSG1, NSG2, NSI1,
NSR1, NTA1, NTC20, NTF2, NTG1, NTH1, NTO1, NTR2, NUD1, NUP120, NUP133, NUP145, NUP159, NUP188, NUP192, NUP2, NUP49, NUP57, NUP60, NUP85, NUR1, NUS1, NVJ2, NYV1, OAF1,
OAR1, OAZ1, OCA5, OCA6, OCH1, OCT1, ODC2, OLA1, OLE1, OM14, OPI10, OPI3, OPT1, OPT2, OPY2, ORC2, ORC5, ORC6, ORM1, ORM2, OSH2, OSH3, OSH7, OST1, OST2,
OST5, OSW1, OSW7, OTU1, OXP1, OYE2, OYE3, PAA1, PAB1, PAC1, PAC10, PAC11, PAD1, PAF1, PAL1, PAM16, PAN1, PAN2, PAN3, PAP1, PAP2, PAR32, PBI2, PBP2, PBS2,
PBY1, PCA1, PCC1, PCK1, PCL1, PCL10, PCL2, PCL7, PCL8, PCL9, PCT1, PDA1, PDC1, PDC5, PDC6, PDE1, PDE2, PDI1, PDR1, PDR11, PDR12, PDR15, PDR16, PDR3, PDR5,
PDS1, PDS5, PDX3, PEF1, PER1, PER33, PES4, PET100, PET123, PET18, PET20, PET309, PET54, PET9, PEX1, PEX14, PEX15, PEX19, PEX2, PEX21, PEX25, PEX27, PEX29, PEX31, PEX34,
PEX5, PEX6, PEX7, PEX9, PFA4, PFD1, PFK1, PFK2, PFK26, PFK27, PFS1, PFY1, PGA2, PGC1, PGI1, PGK1, PGM1, PHD1, PHM8, PHO23, PHO3, PHO4, PHO5, PHO8, PHO80,
PHO81, PHO84, PHO85, PHO86, PHO87, PHO89, PHO90, PHO91, PHS1, PIB1, PIC2, PIG1, PIK1, PIL1, PIM1, PIN2, PIN4, PIP2, PIR1, PIR5, PIS1, PKC1, PKH1, PKH2, PKP1,
PKR1, PLB1, PLB2, PLB3, PLC1, PLM2, PLN1, PLP2, PMA1, PMA2, PMC1, PMD1, PMI40, PML39, PMP1, PMP2, PMP3, PMR1, PMT1, PMT2, PMT4, PMT5, PMT6, PMT7, PMU1,
PNC1, PNO1, PNP1, PNS1, PNT1, POA1, POC4, POF1, POG1, POL1, POL2, POL3, POL30, POL32, POL5, POM152, POM34, POP1, POP2, POP4, POP6, POR1, POS5, POX1, PPH21,
PPH22, PPM2, PPN1, PPQ1, PPS1, PPT1, PPX1, PPZ1, PRB1, PRC1, PRD1, PRE1, PRE10, PRE2, PRE3, PRE6, PRE7, PRE9, PRI2, PRK1, PRM1, PRM2, PRM3, PRM4, PRM5,
PRM6, PRM8, PRM9, PRO1, PRP16, PRP18, PRP2, PRP22, PRP24, PRP28, PRP38, PRP39, PRP4, PRP42, PRP43, PRP46, PRP5, PRP6, PRS1, PRS2, PRS3, PRS5, PRT1, PRX1, PRY1,
PRY3, PSA1, PSD1, PSD2, PSE1, PSF1, PSH1, PSK2, PSP2, PSR2, PST1, PSY3, PTA1, PTC2, PTC3, PTC4, PTC5, PTC7, PTH2, PTI1, PTM1, PTP1, PTP2, PTP3, PTR2,
PTR3, PUB1, PUF2, PUF3, PUF6, PUG1, PUN1, PUP1, PUP3, PUS1, PUS2, PUS6, PUS9, PUT1, PUT2, PUT3, PUT4, PXL1, PXP2, PXR1, PYC1, PYC2, PZF1, QCR10, QCR2,
QCR6, QCR7, QCR8, QCR9, QDR2, QDR3, QNS1, QRI1, RAD10, RAD14, RAD17, RAD2, RAD27, RAD28, RAD3, RAD5, RAD50, RAD51, RAD52, RAD54, RAD55, RAD57, RAD59, RAD61, RAD7,
RAD9, RAM1, RAS1, RAS2, RAT1, RAV2, RAX2, RBA50, RBD2, RBG1, RBG2, RBK1, RBL2, RCE1, RCK1, RCK2, RCM1, RCR1, RCR2, RDH54, RDI1, RDL1, RDL2, RDS1, RDS2,
REA1, REB1, REC104, REC114, REC8, RED1, REE1, REF2, REG1, REH1, RER1, RER2, RET1, RET3, REV3, REV7, REX2, REX3, REX4, RFA1, RFA2, RFA3, RFC1, RFC2, RFC5,
RFS1, RFT1, RFU1, RGD1, RGI1, RGI2, RGL1, RGP1, RGS2, RGT1, RHB1, RHO1, RHO3, RHO5, RIA1, RIB1, RIB3, RIB4, RIB5, RIB7, RIF2, RIM101, RIM15, RIM2, RIM20,
RIM4, RIM8, RIM9, RIO1, RIO2, RIP1, RIT1, RIX7, RKI1, RKM3, RKM4, RKR1, RLF2, RLI1, RLM1, RLP7, RMD5, RMD6, RME1, RML2, RNA1, RNH1, RNH202, RNH203, RNP1,
RNR1, RNR2, RNR4, RNY1, ROD1, ROM1, ROT1, ROX1, ROX3, ROY1, RPA135, RPA14, RPA190, RPA34, RPA43, RPA49, RPB10, RPB11, RPB2, RPB4, RPB5, RPB8, RPB9, RPC10, RPC17,
RPC31, RPC34, RPC37, RPC40, RPC53, RPC82, RPD3, RPF2, RPG1, RPH1, RPL10, RPL11A, RPL11B, RPL12A, RPL12B, RPL13A, RPL13B, RPL14A, RPL14B, RPL15A, RPL15B, RPL16A, RPL16B, RPL17A, RPL17B,
RPL18A, RPL18B, RPL19A, RPL19B, RPL1A, RPL1B, RPL20A, RPL20B, RPL21A, RPL21B, RPL22A, RPL22B, RPL23A, RPL23B, RPL24A, RPL24B, RPL25, RPL26A, RPL26B, RPL27A, RPL27B, RPL28, RPL29, RPL2A, RPL2B,
RPL3, RPL30, RPL31A, RPL31B, RPL32, RPL33A, RPL33B, RPL34A, RPL34B, RPL35A, RPL35B, RPL36A, RPL36B, RPL37A, RPL37B, RPL38, RPL39, RPL40A, RPL40B, RPL41A, RPL41B, RPL42A, RPL42B, RPL43A, RPL43B,
RPL4A, RPL4B, RPL5, RPL6A, RPL6B, RPL7A, RPL7B, RPL8A, RPL8B, RPL9A, RPL9B, RPM2, RPN1, RPN10, RPN11, RPN14, RPN2, RPN3, RPN4, RPN5, RPN6, RPN7, RPN8, RPN9, RPO21,
RPO26, RPO31, RPP0, RPP1A, RPP1B, RPP2A, RPP2B, RPR2, RPS0A, RPS0B, RPS10A, RPS10B, RPS11A, RPS11B, RPS12, RPS13, RPS14A, RPS14B, RPS15, RPS16A, RPS16B, RPS17A, RPS17B, RPS18A, RPS18B,
RPS19A, RPS19B, RPS1A, RPS1B, RPS2, RPS20, RPS21A, RPS21B, RPS22A, RPS22B, RPS23A, RPS23B, RPS24A, RPS24B, RPS25A, RPS25B, RPS26A, RPS26B, RPS27A, RPS27B, RPS28A, RPS28B, RPS29A, RPS29B, RPS3,
RPS30A, RPS30B, RPS31, RPS4A, RPS4B, RPS5, RPS6A, RPS6B, RPS7A, RPS7B, RPS8A, RPS8B, RPS9A, RPS9B, RPT1, RPT2, RPT3, RPT4, RPT5, RRB1, RRF1, RRG1, RRG8, RRI1, RRI2,
RRN10, RRN3, RRN5, RRN6, RRP12, RRP14, RRP15, RRP17, RRP3, RRP4, RRP40, RRP42, RRP43, RRP46, RRP7, RRP9, RRS1, RRT1, RRT13, RRT14, RRT15, RRT2, RRT5, RRT7, RSA1,
RSA4, RSB1, RSC1, RSC3, RSC30, RSC58, RSC8, RSC9, RSE1, RSF2, RSM10, RSM18, RSM22, RSM24, RSM26, RSM27, RSM28, RSN1, RSP5, RSR1, RTA1, RTC4, RTC6, RTF1, RTG2,
RTK1, RTN1, RTN2, RTP1, RTS1, RTS2, RTS3, RTT10, RTT103, RTT105, RUD3, RVB1, RVS161, RVS167, RXT2, RXT3, SAC1, SAC3, SAD1, SAG1, SAH1, SAK1, SAL1, SAM1, SAM2,
SAM3, SAM35, SAM4, SAN1, SAP155, SAP185, SAP190, SAS10, SAS2, SAS4, SAS5, SAT4, SAY1, SBA1, SBE22, SBH1, SBH2, SBP1, SCC2, SCC4, SCD5, SCH9, SCL1, SCM4, SCO1,
SCS22, SCS7, SCT1, SCW10, SCW11, SCW4, SCY1, SDC1, SDH1, SDH2, SDH6, SDH7, SDO1, SDS22, SDS23, SEC1, SEC10, SEC11, SEC14, SEC16, SEC17, SEC18, SEC2, SEC20, SEC21,
SEC22, SEC23, SEC24, SEC3, SEC31, SEC39, SEC4, SEC5, SEC53, SEC59, SEC61, SEC62, SEC63, SEC66, SEC7, SED1, SED4, SEF1, SEH1, SEI1, SEM1, SEN1, SEN2, SEN34, SEO1,
SER1, SER2, SER3, SES1, SET1, SET2, SET3, SET5, SEY1, SFG1, SFH5, SFK1, SFM1, SFP1, SFT1, SGA1, SGE1, SGF29, SGF73, SGM1, SGN1, SGO1, SGS1, SGT2, SHB17,
SHE2, SHG1, SHM2, SHO1, SHP1, SHQ1, SHR5, SHS1, SHU2, SHY1, SIA1, SIC1, SIF2, SIL1, SIM1, SIN3, SIN4, SIP3, SIR2, SIS1, SIS2, SIT4, SIZ1, SKI7, SKN1,
SKN7, SKO1, SKP2, SKS1, SKT5, SKY1, SLA1, SLA2, SLC1, SLD5, SLD7, SLG1, SLI1, SLM4, SLM5, SLO1, SLP1, SLS1, SLT2, SLU7, SLX1, SLX5, SLX8, SLY1, SMA1,
SMB1, SMC1, SMC2, SMC5, SMC6, SMD2, SMF1, SMI1, SMK1, SML1, SMP1, SMP3, SMT3, SMX3, SMY1, SMY2, SNA2, SNA3, SND1, SND3, SNF11, SNF3, SNF6, SNF7, SNG1,
SNL1, SNP1, SNQ2, SNT1, SNT2, SNT309, SNU13, SNU56, SNU66, SNU71, SNX3, SNX4, SNX41, SNZ1, SOD1, SOF1, SOK1, SOK2, SOL3, SOP4, SPA2, SPB1, SPB4, SPC1, SPC105,
SPC110, SPC2, SPC24, SPC29, SPC97, SPE1, SPE2, SPE3, SPG5, SPH1, SPL2, SPN1, SPO12, SPO13, SPO19, SPO20, SPO23, SPO24, SPO73, SPO74, SPO77, SPP1, SPP2, SPP41, SPR3,
SPT14, SPT15, SPT2, SPT21, SPT6, SPT7, SPT8, SRB4, SRB6, SRC1, SRF1, SRL1, SRL2, SRL3, SRM1, SRN2, SRO9, SRP1, SRP102, SRP14, SRP21, SRP40, SRV2, SRY1, SSA1,
SSA2, SSA4, SSB1, SSB2, SSC1, SSD1, SSE1, SSF1, SSF2, SSH1, SSL2, SSM4, SSN2, SSN8, SSO2, SSP120, SSQ1, SSS1, SST2, SSU1, SSU72, STB1, STB5, STB6, STE11,
STE12, STE18, STE2, STE20, STE23, STE24, STE3, STE4, STE5, STE50, STE6, STE7, STF2, STH1, STI1, STM1, STP1, STP2, STP22, STP4, STT4, STU1, STU2, SUA5, SUB2,
SUC2, SUI1, SUI2, SUI3, SUL1, SUM1, SUN4, SUP35, SUP45, SUR1, SUR2, SUR7, SUS1, SUT1, SUT2, SUV3, SVF1, SVL3, SVP26, SVS1, SWC4, SWC5, SWD1, SWD3, SWE1,
SWF1, SWI1, SWI3, SWI4, SWI5, SWM1, SWM2, SWP82, SWT1, SXM1, SYF2, SYH1, SYM1, SYN8, SYO1, SYP1, SYS1, TAD2, TAF10, TAF12, TAF14, TAF2, TAF3, TAF5, TAF6,
TAF7, TAF8, TAF9, TAH11, TAH18, TAL1, TAM41, TAO3, TAP42, TAT1, TAT2, TAX4, TBS1, TCB1, TCB2, TCB3, TCD2, TCM62, TCO89, TDA1, TDA10, TDA11, TDA2, TDA3, TDA4,
TDA5, TDA6, TDA8, TDH1, TDH2, TDH3, TED1, TEF1, TEF4, TEL1, TEL2, TEM1, TEN1, TEP1, TEX1, TFA1, TFA2, TFB1, TFB5, TFC1, TFC3, TFC4, TFG1, TFG2, TFS1,
TGL1, TGL2, TGL4, TGS1, THG1, THI20, THI21, THI4, THI6, THI7, THI74, THO1, THO2, THS1, TIF1, TIF11, TIF34, TIF35, TIF4631, TIF5, TIF6, TIM10, TIM11, TIM12, TIM13,
TIM17, TIM21, TIM22, TIM23, TIM44, TIM50, TIM54, TIM8, TIM9, TIP1, TIR1, TIR3, TIR4, TKL1, TKL2, TLD1, TLG1, TMA10, TMA17, TMA19, TMA20, TMA22, TMA23, TMA46, TMA7,
TMC1, TMN2, TMN3, TMS1, TNA1, TOA2, TOD6, TOF2, TOG1, TOM1, TOM5, TOM7, TOM70, TOP1, TOP2, TOR1, TOR2, TOS1, TOS2, TOS3, TOS4, TOS6, TPA1, TPC1, TPI1,
TPM1, TPM2, TPO1, TPO2, TPO3, TPS1, TPS2, TPS3, TPT1, TRE1, TRE2, TRF5, TRI1, TRM1, TRM11, TRM112, TRM12, TRM44, TRM5, TRM732, TRM82, TRP1, TRP2, TRP3, TRP4,
TRP5, TRR1, TRS120, TRS23, TRS31, TRS65, TRS85, TRX1, TRX2, TRX3, TRZ1, TSA1, TSA2, TSC11, TSC13, TSC3, TSR1, TSR2, TSR4, TTI2, TUB1, TUB2, TUB3, TUB4, TUF1,
TUP1, TVP15, TVP18, TVP23, TY1A-A, TY1A-DR2, TY1A-DR3, TY1A-DR4, TY1A-DR5, TY1A-DR6, TY1A-ER1, TY1A-GR1, TY1A-GR3, TY1A-JR1, TY1A-LR3, TY1A-LR4, TY1A-ML1, TY1A-ML2, TY1A-MR1, TY1A-MR2, TY1A-NL1, TY1A-NL2, TY1A-OR, TY1A-PL, TY1A-PR1,
TY1A-PR3, TY1B-DR3, TY1B-DR4, TY1B-DR5, TY1B-DR6, TY1B-ER1, TY1B-GR1, TY1B-GR3, TY1B-JR1, TY1B-LR3, TY1B-ML1, TY1B-ML2, TY1B-MR1, TY1B-MR2, TY1B-NL1, TY1B-NL2, TY1B-OR, TY1B-PL, TY1B-PR1, TY1B-PR3, TY2A-B, TY2A-DR1, TY2A-DR3, TY2A-F, TY2A-LR1,
TY2A-OR1, TY2A-OR2, TY2B-B, TY2B-DR1, TY2B-DR3, TY2B-F, TY2B-LR1, TY2B-OR1, TY2B-OR2, TY3A-I, TY3B-I, TY4A-J, TYE7, TYW3, UAF30, UBA1, UBA2, UBA4, UBC1, UBC12, UBC4, UBC5, UBC6, UBC8, UBC9,
UBI4, UBP10, UBP12, UBP14, UBP15, UBP5, UBP6, UBP7, UBP8, UBP9, UBR2, UBS1, UBX4, UBX6, UCC1, UFD1, UFD4, UFE1, UFO1, UGA1, UGA3, UGA4, UGO1, UIP3, UIP4,
UIP5, ULA1, UME6, UMP1, UPS1, UPS2, UPS3, URA1, URA10, URA2, URA3, URA4, URA5, URA6, URA7, URA8, URB2, URE2, URH1, URK1, URM1, USE1, USO1, USV1, UTH1,
UTP10, UTP13, UTP14, UTP20, UTP21, UTP22, UTP23, UTP25, UTP30, UTP5, UTP6, UTP8, UTP9, UTR1, UTR2, UTR4, UTR5, VAC17, VAC8, VAM6, VAN1, VAS1, VBA1, VBA2, VCX1,
VHR1, VHR2, VHS2, VHT1, VID24, VID28, VIP1, VMA10, VMA13, VMA16, VMA2, VMA22, VMA3, VMA4, VMA5, VMA6, VMA7, VMA8, VMA9, VNX1, VOA1, VPH1, VPH2, VPS1, VPS13,
VPS21, VPS25, VPS27, VPS29, VPS3, VPS35, VPS36, VPS41, VPS5, VPS53, VPS54, VPS55, VPS60, VPS63, VPS70, VPS71, VPS72, VPS73, VPS74, VPS75, VPS8, VPS9, VRG4, VRP1, VTC1,
VTC2, VTC3, VTS1, WBP1, WHI2, WHI3, WHI4, WSC3, WSC4, WSS1, WTM1, WWM1, XBP1, XPT1, XRN1, YAE1, YAF9, YAH1, YAK1, YAP1, YAP1801, YAP1802, YAP5, YAP6, YAR1,
YBP1, YBP2, YCF1, YCH1, YCK1, YCK2, YCP4, YCS4, YDC1, YDJ1, YEA4, YEA6, YEF1, YEF3, YEH1, YEH2, YEL1, YET1, YET3, YGK1, YGK3, YGP1, YHB1, YHC1, YHI9,
YHM2, YHP1, YIA6, YIF1, YIP1, YIP3, YIP4, YJR084W, YJU2, YKE4, YKT6, YKU70, YKU80, YLH47, YMC1, YMD8, YME2, YML6, YNG1, YNK1, YOP1, YOR1, YOS1, YOS9, YOX1,
YPC1, YPD1, YPI1, YPP1, YPQ2, YPS1, YPS3, YPS7, YPT1, YPT31, YPT52, YPT6, YPT7, YRA1, YRA2, YRB1, YRB2, YRF1-6, YRM1, YRO2, YRR1, YSA1, YSP2, YSY6, YTH1,
YTM1, YUH1, YVC1, ZDS1, ZDS2, ZEO1, ZPR1, ZRC1, ZRG17, ZRG8, ZRT2, ZUO1, ZWF1
